microRNA set: actin filament binding (GO:0051015)
Species: Homo sapiens
Database: miEAA, GO Annotations indirect mature

microRNAs (1662):
hsa-miR-4439, hsa-miR-323b-5p, hsa-miR-130b-3p, hsa-miR-5590-3p, hsa-miR-3679-5p, hsa-miR-4441, hsa-miR-19b-1-5p, hsa-miR-6504-3p, hsa-miR-4710, hsa-miR-877-5p, hsa-miR-605-3p, hsa-miR-6822-5p, hsa-miR-1277-5p, hsa-miR-6862-5p, hsa-miR-6860, hsa-miR-3675-3p, hsa-miR-4697-5p, hsa-miR-24-1-5p, hsa-miR-486-3p, hsa-miR-7109-5p, hsa-miR-489-5p, hsa-miR-6849-3p, hsa-miR-593-3p, hsa-miR-548l, hsa-miR-4444,
hsa-miR-135b-3p, hsa-miR-939-5p, hsa-miR-4271, hsa-miR-7160-5p, hsa-miR-4513, hsa-miR-649, hsa-miR-1255b-5p, hsa-miR-1267, hsa-miR-302c-5p, hsa-miR-4648, hsa-miR-3614-3p, hsa-miR-6717-5p, hsa-miR-4428, hsa-miR-6796-3p, hsa-miR-4480, hsa-miR-4645-3p, hsa-miR-2682-5p, hsa-miR-5579-3p, hsa-miR-4328, hsa-miR-148b-5p, hsa-miR-325, hsa-miR-619-5p, hsa-miR-3191-5p, hsa-miR-6810-3p, hsa-miR-548ak,
hsa-miR-122-3p, hsa-miR-1180-3p, hsa-miR-518c-5p, hsa-miR-648, hsa-miR-1343-3p, hsa-miR-876-5p, hsa-miR-548o-3p, hsa-miR-1537-3p, hsa-miR-3663-5p, hsa-miR-4435, hsa-miR-208a-3p, hsa-miR-3166, hsa-miR-7-5p, hsa-miR-7852-3p, hsa-miR-6782-5p, hsa-miR-4430, hsa-miR-1538, hsa-miR-4715-5p, hsa-miR-4681, hsa-miR-507, hsa-miR-6842-5p, hsa-miR-3170, hsa-miR-548am-3p, hsa-miR-4638-5p, hsa-miR-520a-5p,
hsa-miR-4703-5p, hsa-miR-320c, hsa-miR-182-5p, hsa-miR-6855-5p, hsa-miR-6868-3p, hsa-miR-134-5p, hsa-miR-548f-5p, hsa-miR-548ae-3p, hsa-miR-5583-3p, hsa-miR-106b-5p, hsa-miR-5089-3p, hsa-miR-3691-3p, hsa-miR-4510, hsa-miR-342-5p, hsa-miR-8076, hsa-miR-563, hsa-miR-4698, hsa-miR-410-5p, hsa-miR-6131, hsa-miR-1224-5p, hsa-miR-3940-5p, hsa-miR-940, hsa-miR-8054, hsa-miR-200a-3p, hsa-miR-432-5p,
hsa-miR-3121-5p, hsa-miR-449b-3p, hsa-miR-6864-5p, hsa-miR-3666, hsa-miR-3153, hsa-miR-4651, hsa-miR-6777-5p, hsa-miR-208b-5p, hsa-miR-4707-3p, hsa-miR-6857-3p, hsa-miR-3180-5p, hsa-miR-24-2-5p, hsa-let-7b-5p, hsa-miR-7161-5p, hsa-miR-1537-5p, hsa-miR-7851-3p, hsa-miR-7850-5p, hsa-miR-6853-3p, hsa-miR-548b-3p, hsa-miR-506-5p, hsa-miR-4663, hsa-miR-561-3p, hsa-miR-6500-3p, hsa-miR-4426, hsa-miR-633,
hsa-miR-193a-5p, hsa-miR-548a-3p, hsa-miR-4762-3p, hsa-miR-4316, hsa-miR-376b-5p, hsa-miR-4695-3p, hsa-miR-8085, hsa-miR-4744, hsa-miR-6884-5p, hsa-miR-3136-3p, hsa-miR-6734-5p, hsa-miR-6861-5p, hsa-miR-6882-5p, hsa-miR-6784-3p, hsa-miR-6875-3p, hsa-miR-5008-5p, hsa-miR-3649, hsa-miR-516a-3p, hsa-miR-3689c, hsa-miR-660-5p, hsa-miR-6840-3p, hsa-miR-4283, hsa-miR-6787-5p, hsa-miR-877-3p, hsa-miR-4471,
hsa-miR-1292-3p, hsa-miR-3173-3p, hsa-miR-208b-3p, hsa-miR-548ah-5p, hsa-miR-485-5p, hsa-miR-6737-5p, hsa-miR-8055, hsa-miR-6889-5p, hsa-miR-6736-3p, hsa-miR-6852-5p, hsa-miR-1272, hsa-miR-378a-3p, hsa-miR-762, hsa-miR-3605-5p, hsa-miR-6741-3p, hsa-miR-6841-5p, hsa-miR-30c-5p, hsa-miR-924, hsa-miR-4747-5p, hsa-miR-1909-3p, hsa-miR-1914-3p, hsa-miR-520g-3p, hsa-miR-3942-5p, hsa-miR-93-5p, hsa-miR-484,
hsa-miR-5681a, hsa-miR-548aw, hsa-miR-5009-3p, hsa-miR-939-3p, hsa-miR-4676-3p, hsa-miR-194-5p, hsa-miR-130a-3p, hsa-miR-3529-3p, hsa-miR-1-5p, hsa-miR-545-5p, hsa-miR-6780b-3p, hsa-miR-6783-3p, hsa-miR-4644, hsa-miR-6795-5p, hsa-miR-520c-3p, hsa-miR-6794-3p, hsa-miR-4653-3p, hsa-miR-25-3p, hsa-miR-500a-3p, hsa-miR-5683, hsa-miR-4263, hsa-miR-944, hsa-miR-4726-5p, hsa-miR-1289, hsa-miR-4760-3p,
hsa-miR-3689a-3p, hsa-miR-497-5p, hsa-miR-4517, hsa-miR-3167, hsa-miR-6875-5p, hsa-miR-6734-3p, hsa-miR-206, hsa-miR-375-3p, hsa-miR-365a-3p, hsa-miR-299-3p, hsa-miR-31-5p, hsa-miR-30c-1-3p, hsa-miR-1910-3p, hsa-miR-4524a-5p, hsa-miR-7106-5p, hsa-miR-3133, hsa-miR-3155b, hsa-miR-6514-5p, hsa-miR-6828-3p, hsa-miR-183-3p, hsa-miR-3612, hsa-miR-4483, hsa-miR-455-3p, hsa-miR-4635, hsa-miR-149-3p,
hsa-miR-1301-3p, hsa-miR-6859-5p, hsa-miR-150-5p, hsa-miR-4269, hsa-miR-103b, hsa-miR-34b-5p, hsa-miR-4312, hsa-miR-4501, hsa-miR-520a-3p, hsa-miR-6756-3p, hsa-miR-548as-5p, hsa-miR-936, hsa-miR-548s, hsa-miR-4672, hsa-miR-4728-5p, hsa-miR-3681-3p, hsa-miR-6778-5p, hsa-miR-6749-3p, hsa-miR-6720-3p, hsa-miR-1238-5p, hsa-miR-4292, hsa-miR-4260, hsa-miR-6820-3p, hsa-miR-548b-5p, hsa-miR-6129,
hsa-miR-4675, hsa-miR-16-5p, hsa-miR-324-3p, hsa-miR-337-3p, hsa-miR-2392, hsa-miR-501-5p, hsa-miR-3944-5p, hsa-miR-4324, hsa-miR-5010-5p, hsa-miR-1304-3p, hsa-miR-7155-5p, hsa-miR-3976, hsa-miR-573, hsa-miR-1290, hsa-miR-148a-3p, hsa-miR-3925-5p, hsa-miR-154-3p, hsa-miR-548a-5p, hsa-miR-3973, hsa-miR-544b, hsa-miR-371a-3p, hsa-miR-185-5p, hsa-miR-374b-5p, hsa-miR-4786-5p, hsa-miR-374a-5p,
hsa-miR-1252-5p, hsa-miR-494-3p, hsa-miR-107, hsa-miR-525-5p, hsa-miR-7977, hsa-miR-6776-5p, hsa-miR-6858-3p, hsa-miR-6804-5p, hsa-miR-3189-3p, hsa-miR-6758-3p, hsa-miR-1273h-3p, hsa-miR-1270, hsa-miR-4422, hsa-miR-139-3p, hsa-miR-4723-3p, hsa-miR-29a-3p, hsa-miR-216b-5p, hsa-miR-4438, hsa-miR-128-2-5p, hsa-miR-4706, hsa-miR-6863, hsa-miR-3116, hsa-miR-4437, hsa-miR-208a-5p, hsa-miR-8082,
hsa-miR-196a-5p, hsa-miR-3622b-3p, hsa-miR-3691-5p, hsa-miR-6892-3p, hsa-miR-4451, hsa-miR-6715a-3p, hsa-miR-6715b-5p, hsa-miR-7113-5p, hsa-miR-19b-2-5p, hsa-miR-6832-5p, hsa-miR-429, hsa-miR-513a-3p, hsa-miR-4731-5p, hsa-miR-6819-5p, hsa-miR-2276-5p, hsa-miR-5706, hsa-miR-4751, hsa-miR-1202, hsa-miR-3140-3p, hsa-miR-4653-5p, hsa-miR-197-3p, hsa-miR-4273, hsa-miR-542-3p, hsa-miR-4673, hsa-miR-92a-1-5p,
hsa-miR-2116-3p, hsa-miR-4660, hsa-miR-4683, hsa-miR-5195-5p, hsa-miR-154-5p, hsa-miR-4680-5p, hsa-miR-548e-3p, hsa-miR-1286, hsa-miR-3120-3p, hsa-miR-33b-3p, hsa-miR-548az-5p, hsa-miR-214-3p, hsa-miR-4789-5p, hsa-miR-4516, hsa-miR-3681-5p, hsa-miR-33a-5p, hsa-miR-661, hsa-miR-4802-3p, hsa-miR-548u, hsa-miR-620, hsa-miR-5690, hsa-miR-6778-3p, hsa-miR-3137, hsa-miR-1299, hsa-miR-500a-5p,
hsa-miR-26a-5p, hsa-miR-203b-3p, hsa-miR-5698, hsa-miR-548x-5p, hsa-miR-5004-3p, hsa-miR-744-5p, hsa-miR-548at-3p, hsa-miR-3650, hsa-miR-3662, hsa-miR-6823-5p, hsa-miR-3620-5p, hsa-miR-643, hsa-miR-4662b, hsa-miR-1296-3p, hsa-miR-195-5p, hsa-miR-6128, hsa-miR-6513-5p, hsa-miR-520d-5p, hsa-miR-4488, hsa-miR-4782-5p, hsa-miR-4671-3p, hsa-miR-3935, hsa-miR-4749-5p, hsa-miR-6867-5p, hsa-miR-450b-5p,
hsa-miR-3921, hsa-miR-6851-5p, hsa-miR-7151-5p, hsa-miR-5691, hsa-miR-3617-5p, hsa-miR-766-5p, hsa-miR-3121-3p, hsa-miR-1275, hsa-miR-6511a-5p, hsa-miR-6763-5p, hsa-miR-7153-5p, hsa-miR-10a-5p, hsa-miR-27a-3p, hsa-miR-6732-5p, hsa-miR-5693, hsa-miR-3152-3p, hsa-miR-216a-3p, hsa-miR-548z, hsa-miR-636, hsa-miR-6803-5p, hsa-miR-331-3p, hsa-miR-19a-3p, hsa-miR-769-3p, hsa-miR-6785-5p, hsa-miR-6513-3p,
hsa-miR-1266-5p, hsa-miR-6752-5p, hsa-miR-320d, hsa-miR-548bb-5p, hsa-miR-297, hsa-miR-548ae-5p, hsa-miR-3936, hsa-miR-4768-3p, hsa-miR-582-3p, hsa-miR-5699-3p, hsa-miR-6810-5p, hsa-miR-641, hsa-miR-6073, hsa-miR-1231, hsa-let-7c-5p, hsa-miR-5695, hsa-miR-1298-5p, hsa-miR-3684, hsa-miR-3123, hsa-miR-192-3p, hsa-miR-578, hsa-miR-744-3p, hsa-miR-200b-3p, hsa-miR-514b-3p, hsa-miR-519d-5p,
hsa-miR-548ad-3p, hsa-miR-4709-5p, hsa-miR-1255a, hsa-miR-144-3p, hsa-miR-1976, hsa-miR-128-3p, hsa-miR-1913, hsa-miR-761, hsa-miR-93-3p, hsa-miR-767-3p, hsa-miR-564, hsa-miR-892c-3p, hsa-miR-542-5p, hsa-miR-6761-3p, hsa-miR-1293, hsa-miR-4436b-5p, hsa-miR-4780, hsa-miR-6515-3p, hsa-miR-1269b, hsa-miR-3152-5p, hsa-miR-3117-3p, hsa-miR-4768-5p, hsa-miR-6742-3p, hsa-miR-4695-5p, hsa-miR-597-5p,
hsa-miR-95-5p, hsa-miR-3690, hsa-miR-4465, hsa-miR-6511b-3p, hsa-miR-548ar-3p, hsa-miR-450a-1-3p, hsa-miR-6769b-3p, hsa-miR-6501-5p, hsa-miR-548d-5p, hsa-miR-5088-3p, hsa-miR-4443, hsa-miR-4804-5p, hsa-miR-4668-5p, hsa-miR-6873-5p, hsa-miR-138-2-3p, hsa-miR-764, hsa-miR-3178, hsa-miR-942-3p, hsa-miR-4434, hsa-miR-4799-3p, hsa-miR-5189-5p, hsa-miR-4717-5p, hsa-miR-1909-5p, hsa-miR-3622a-5p, hsa-miR-3619-5p,
hsa-miR-1258, hsa-miR-2054, hsa-miR-4481, hsa-miR-892a, hsa-miR-449c-5p, hsa-miR-4474-5p, hsa-miR-3074-3p, hsa-miR-6085, hsa-miR-3156-3p, hsa-miR-8064, hsa-miR-625-5p, hsa-miR-3124-3p, hsa-miR-4322, hsa-miR-6750-5p, hsa-miR-3119, hsa-miR-145-5p, hsa-miR-532-3p, hsa-miR-6870-5p, hsa-miR-101-3p, hsa-miR-6739-5p, hsa-miR-4690-3p, hsa-miR-6892-5p, hsa-miR-184, hsa-miR-330-5p, hsa-miR-5692b,
hsa-miR-1252-3p, hsa-miR-4429, hsa-miR-5581-5p, hsa-miR-4325, hsa-miR-1915-3p, hsa-miR-590-3p, hsa-miR-133a-3p, hsa-miR-6825-5p, hsa-miR-1912-3p, hsa-miR-204-5p, hsa-miR-4519, hsa-miR-644a, hsa-miR-548bb-3p, hsa-miR-6832-3p, hsa-miR-613, hsa-miR-1307-3p, hsa-miR-329-5p, hsa-miR-4769-3p, hsa-miR-6891-3p, hsa-miR-509-3-5p, hsa-miR-146a-5p, hsa-miR-423-5p, hsa-miR-4764-5p, hsa-miR-5047, hsa-miR-5703,
hsa-miR-4699-3p, hsa-miR-365a-5p, hsa-miR-3144-5p, hsa-miR-30d-5p, hsa-miR-6881-3p, hsa-miR-1226-3p, hsa-miR-548h-3p, hsa-miR-548ah-3p, hsa-miR-3155a, hsa-miR-3126-5p, hsa-miR-887-5p, hsa-miR-6876-3p, hsa-miR-3128, hsa-miR-6719-3p, hsa-miR-17-5p, hsa-miR-4999-3p, hsa-miR-448, hsa-miR-3160-3p, hsa-miR-3714, hsa-miR-544a, hsa-miR-6077, hsa-miR-365b-5p, hsa-miR-587, hsa-miR-4779, hsa-miR-548av-5p,
hsa-miR-374c-5p, hsa-miR-6833-5p, hsa-miR-577, hsa-let-7c-3p, hsa-miR-3148, hsa-miR-3151-3p, hsa-miR-3158-5p, hsa-miR-3200-3p, hsa-miR-5006-3p, hsa-miR-4472, hsa-miR-6895-3p, hsa-miR-4756-5p, hsa-miR-6738-5p, hsa-miR-7843-3p, hsa-miR-4267, hsa-miR-612, hsa-miR-6805-3p, hsa-miR-3129-3p, hsa-miR-323a-5p, hsa-miR-340-5p, hsa-miR-129-5p, hsa-miR-130b-5p, hsa-miR-23c, hsa-miR-3150a-3p, hsa-miR-4525,
hsa-miR-146b-5p, hsa-miR-1587, hsa-miR-6515-5p, hsa-miR-3679-3p, hsa-miR-511-3p, hsa-miR-6835-5p, hsa-miR-4714-5p, hsa-miR-4296, hsa-miR-593-5p, hsa-miR-98-5p, hsa-miR-143-5p, hsa-miR-4732-5p, hsa-miR-222-5p, hsa-miR-765, hsa-miR-487a-3p, hsa-miR-7107-5p, hsa-miR-802, hsa-miR-6848-3p, hsa-miR-2355-5p, hsa-miR-4745-3p, hsa-miR-518a-5p, hsa-miR-891a-3p, hsa-miR-548ay-5p, hsa-miR-199b-3p, hsa-miR-4696,
hsa-miR-10b-5p, hsa-miR-4514, hsa-miR-548x-3p, hsa-miR-2681-5p, hsa-miR-5588-3p, hsa-miR-623, hsa-miR-6500-5p, hsa-miR-181a-2-3p, hsa-miR-6516-3p, hsa-miR-539-3p, hsa-miR-515-5p, hsa-miR-8071, hsa-miR-384, hsa-miR-6837-5p, hsa-miR-545-3p, hsa-miR-376a-3p, hsa-miR-656-3p, hsa-miR-574-5p, hsa-miR-4703-3p, hsa-miR-635, hsa-miR-32-3p, hsa-miR-6867-3p, hsa-miR-6821-3p, hsa-miR-18a-3p, hsa-miR-4495,
hsa-miR-4524b-5p, hsa-miR-4685-5p, hsa-miR-6836-3p, hsa-miR-2053, hsa-miR-1297, hsa-miR-3159, hsa-miR-219a-1-3p, hsa-miR-6511a-3p, hsa-miR-6835-3p, hsa-miR-223-3p, hsa-miR-29b-3p, hsa-miR-218-1-3p, hsa-miR-6818-3p, hsa-miR-4446-3p, hsa-miR-6733-3p, hsa-miR-3919, hsa-miR-92b-3p, hsa-miR-22-3p, hsa-miR-8058, hsa-miR-7161-3p, hsa-miR-6799-5p, hsa-miR-5582-3p, hsa-miR-6837-3p, hsa-miR-5002-5p, hsa-miR-4529-3p,
hsa-miR-4716-5p, hsa-let-7g-3p, hsa-miR-1281, hsa-miR-3925-3p, hsa-miR-3622a-3p, hsa-miR-2052, hsa-miR-6747-3p, hsa-miR-574-3p, hsa-miR-4755-3p, hsa-miR-23b-5p, hsa-miR-6768-3p, hsa-miR-4538, hsa-miR-6764-3p, hsa-miR-6507-5p, hsa-miR-296-3p, hsa-miR-196b-5p, hsa-miR-6769b-5p, hsa-miR-1914-5p, hsa-miR-320b, hsa-miR-4540, hsa-miR-182-3p, hsa-miR-219b-3p, hsa-miR-425-5p, hsa-miR-204-3p, hsa-miR-152-3p,
hsa-miR-4758-5p, hsa-miR-196a-3p, hsa-miR-363-3p, hsa-miR-4766-5p, hsa-miR-30a-5p, hsa-miR-6083, hsa-miR-646, hsa-miR-6883-3p, hsa-miR-4265, hsa-miR-6890-3p, hsa-miR-491-3p, hsa-let-7f-5p, hsa-miR-4524a-3p, hsa-miR-3672, hsa-miR-660-3p, hsa-miR-6828-5p, hsa-miR-5584-3p, hsa-miR-142-5p, hsa-miR-6817-3p, hsa-let-7i-5p, hsa-miR-4693-5p, hsa-miR-6878-3p, hsa-miR-650, hsa-miR-2110, hsa-miR-6086,
hsa-miR-491-5p, hsa-miR-128-1-5p, hsa-miR-3130-3p, hsa-miR-5194, hsa-miR-1276, hsa-miR-4796-3p, hsa-miR-6886-3p, hsa-miR-6824-3p, hsa-miR-1247-3p, hsa-miR-6134, hsa-miR-494-5p, hsa-miR-615-5p, hsa-miR-143-3p, hsa-miR-5580-3p, hsa-miR-4745-5p, hsa-miR-548e-5p, hsa-miR-6499-3p, hsa-miR-298, hsa-miR-769-5p, hsa-miR-3929, hsa-miR-937-5p, hsa-miR-6887-5p, hsa-miR-7853-5p, hsa-miR-1294, hsa-miR-106a-5p,
hsa-miR-3180-3p, hsa-miR-4776-3p, hsa-miR-4761-3p, hsa-let-7d-5p, hsa-miR-9-3p, hsa-miR-3144-3p, hsa-miR-7847-3p, hsa-miR-617, hsa-let-7e-5p, hsa-miR-6852-3p, hsa-miR-3202, hsa-miR-155-3p, hsa-miR-6887-3p, hsa-miR-4645-5p, hsa-miR-3118, hsa-miR-3606-3p, hsa-miR-4793-5p, hsa-miR-6795-3p, hsa-miR-520d-3p, hsa-miR-5011-3p, hsa-miR-527, hsa-miR-212-5p, hsa-miR-4453, hsa-miR-100-5p, hsa-miR-503-5p,
hsa-miR-629-3p, hsa-miR-758-5p, hsa-miR-8056, hsa-miR-1205, hsa-miR-6877-5p, hsa-miR-4755-5p, hsa-miR-6715b-3p, hsa-miR-4526, hsa-miR-1-3p, hsa-miR-6856-5p, hsa-miR-3928-3p, hsa-miR-205-3p, hsa-miR-1193, hsa-miR-652-3p, hsa-miR-125b-5p, hsa-miR-4497, hsa-miR-6891-5p, hsa-miR-6868-5p, hsa-miR-377-5p, hsa-miR-203a-3p, hsa-miR-4489, hsa-miR-5685, hsa-miR-5001-5p, hsa-miR-34c-3p, hsa-miR-4760-5p,
hsa-miR-3977, hsa-miR-3927-3p, hsa-miR-6809-3p, hsa-miR-602, hsa-miR-7112-5p, hsa-miR-6870-3p, hsa-miR-4633-3p, hsa-miR-6779-3p, hsa-miR-621, hsa-miR-4274, hsa-miR-302d-3p, hsa-miR-181a-5p, hsa-miR-4515, hsa-miR-1206, hsa-miR-3680-3p, hsa-miR-1323, hsa-miR-1233-5p, hsa-miR-1908-5p, hsa-miR-6721-5p, hsa-miR-4743-3p, hsa-miR-4470, hsa-miR-4531, hsa-miR-4764-3p, hsa-miR-4253, hsa-miR-1321,
hsa-miR-7162-3p, hsa-miR-4664-5p, hsa-miR-519b-3p, hsa-miR-1269a, hsa-miR-627-3p, hsa-miR-488-3p, hsa-miR-5196-3p, hsa-miR-25-5p, hsa-miR-6729-3p, hsa-miR-4778-3p, hsa-miR-509-5p, hsa-miR-373-5p, hsa-miR-4752, hsa-miR-548y, hsa-miR-210-5p, hsa-miR-8077, hsa-miR-6740-3p, hsa-miR-6746-3p, hsa-miR-1827, hsa-miR-30b-5p, hsa-miR-4270, hsa-miR-4500, hsa-miR-4684-5p, hsa-miR-3175, hsa-miR-205-5p,
hsa-miR-6132, hsa-miR-181c-3p, hsa-miR-6865-3p, hsa-miR-548m, hsa-miR-4719, hsa-miR-5590-5p, hsa-miR-3616-5p, hsa-miR-3692-5p, hsa-miR-3937, hsa-miR-6748-3p, hsa-miR-4770, hsa-miR-6818-5p, hsa-miR-532-5p, hsa-miR-383-3p, hsa-miR-30b-3p, hsa-miR-454-3p, hsa-miR-3136-5p, hsa-miR-6774-5p, hsa-miR-575, hsa-miR-219a-2-3p, hsa-miR-6760-3p, hsa-miR-4784, hsa-miR-3162-5p, hsa-miR-203a-5p, hsa-miR-6506-5p,
hsa-miR-452-5p, hsa-miR-513c-3p, hsa-miR-548am-5p, hsa-miR-432-3p, hsa-miR-335-5p, hsa-miR-326, hsa-miR-193b-3p, hsa-miR-5010-3p, hsa-miR-138-1-3p, hsa-miR-132-3p, hsa-miR-7515, hsa-miR-301b-5p, hsa-miR-6880-5p, hsa-miR-4509, hsa-miR-1470, hsa-miR-4506, hsa-miR-6801-3p, hsa-miR-4697-3p, hsa-miR-6754-3p, hsa-miR-4685-3p, hsa-miR-7845-5p, hsa-miR-5702, hsa-miR-541-3p, hsa-miR-1295b-5p, hsa-miR-3613-5p,
hsa-miR-4772-3p, hsa-miR-4455, hsa-miR-8061, hsa-miR-135a-5p, hsa-miR-6838-5p, hsa-miR-6871-5p, hsa-miR-4724-5p, hsa-miR-6508-3p, hsa-miR-377-3p, hsa-miR-6817-5p, hsa-miR-548t-5p, hsa-miR-6751-3p, hsa-miR-4649-3p, hsa-miR-548ap-3p, hsa-miR-624-3p, hsa-miR-6888-5p, hsa-miR-3138, hsa-miR-1260b, hsa-miR-4753-3p, hsa-miR-1287-5p, hsa-miR-15b-3p, hsa-miR-5003-5p, hsa-miR-6079, hsa-miR-211-3p, hsa-miR-4496,
hsa-miR-4302, hsa-miR-5582-5p, hsa-miR-6756-5p, hsa-miR-6751-5p, hsa-miR-3185, hsa-miR-4797-5p, hsa-miR-376a-5p, hsa-miR-16-1-3p, hsa-miR-302a-3p, hsa-miR-200c-5p, hsa-miR-3652, hsa-miR-4662a-5p, hsa-miR-6516-5p, hsa-miR-6804-3p, hsa-miR-411-3p, hsa-miR-5000-5p, hsa-miR-6758-5p, hsa-miR-15a-5p, hsa-miR-4720-5p, hsa-miR-379-3p, hsa-miR-370-5p, hsa-miR-218-5p, hsa-miR-4520-2-3p, hsa-miR-4259, hsa-miR-5196-5p,
hsa-miR-96-5p, hsa-miR-676-3p, hsa-miR-130a-5p, hsa-miR-658, hsa-miR-6744-3p, hsa-miR-3619-3p, hsa-miR-499a-3p, hsa-miR-6864-3p, hsa-miR-4306, hsa-miR-1245a, hsa-miR-6745, hsa-miR-424-5p, hsa-miR-6072, hsa-miR-626, hsa-miR-410-3p, hsa-miR-584-3p, hsa-miR-3194-5p, hsa-miR-4687-5p, hsa-miR-519c-3p, hsa-miR-520h, hsa-miR-6794-5p, hsa-miR-1277-3p, hsa-miR-3682-3p, hsa-miR-155-5p, hsa-miR-6801-5p,
hsa-miR-3620-3p, hsa-miR-1207-5p, hsa-miR-5003-3p, hsa-miR-181b-5p, hsa-miR-552-3p, hsa-miR-6829-3p, hsa-miR-302c-3p, hsa-miR-1233-3p, hsa-miR-5694, hsa-miR-4736, hsa-miR-582-5p, hsa-miR-6876-5p, hsa-miR-193b-5p, hsa-miR-6730-5p, hsa-miR-4512, hsa-miR-548an, hsa-miR-508-5p, hsa-miR-548d-3p, hsa-miR-135b-5p, hsa-miR-223-5p, hsa-miR-654-5p, hsa-miR-7158-3p, hsa-miR-4756-3p, hsa-miR-6510-5p, hsa-miR-938,
hsa-miR-3614-5p, hsa-miR-4734, hsa-miR-567, hsa-miR-6760-5p, hsa-miR-338-3p, hsa-miR-576-5p, hsa-miR-190a-3p, hsa-miR-3122, hsa-miR-6878-5p, hsa-miR-26a-1-3p, hsa-miR-4279, hsa-miR-6505-3p, hsa-miR-548aq-3p, hsa-miR-4707-5p, hsa-miR-519e-3p, hsa-miR-4458, hsa-miR-222-3p, hsa-miR-4652-3p, hsa-miR-6848-5p, hsa-miR-7-1-3p, hsa-miR-610, hsa-miR-1182, hsa-miR-4667-3p, hsa-miR-33b-5p, hsa-miR-6883-5p,
hsa-miR-7155-3p, hsa-miR-4716-3p, hsa-miR-6720-5p, hsa-miR-367-3p, hsa-miR-423-3p, hsa-miR-126-3p, hsa-miR-27a-5p, hsa-miR-4308, hsa-miR-193a-3p, hsa-miR-371b-5p, hsa-miR-145-3p, hsa-miR-6722-3p, hsa-miR-221-3p, hsa-miR-627-5p, hsa-miR-380-5p, hsa-miR-1322, hsa-miR-499b-3p, hsa-miR-548aq-5p, hsa-miR-6821-5p, hsa-miR-6858-5p, hsa-miR-5009-5p, hsa-miR-4330, hsa-miR-127-5p, hsa-miR-1264, hsa-miR-3911,
hsa-miR-148b-3p, hsa-miR-6501-3p, hsa-miR-18b-5p, hsa-miR-664a-3p, hsa-miR-7156-3p, hsa-miR-637, hsa-miR-8053, hsa-miR-3198, hsa-miR-4801, hsa-miR-6839-5p, hsa-miR-5688, hsa-let-7a-5p, hsa-miR-8087, hsa-miR-495-3p, hsa-miR-642a-3p, hsa-miR-7849-3p, hsa-miR-3160-5p, hsa-miR-516b-3p, hsa-miR-493-5p, hsa-miR-4287, hsa-miR-5572, hsa-miR-8081, hsa-miR-103a-3p, hsa-miR-7108-3p, hsa-miR-8062,
hsa-miR-3127-5p, hsa-miR-1304-5p, hsa-miR-5581-3p, hsa-miR-4704-5p, hsa-miR-1245b-3p, hsa-miR-4530, hsa-miR-320e, hsa-miR-548n, hsa-miR-1248, hsa-miR-363-5p, hsa-miR-6779-5p, hsa-miR-5692c, hsa-miR-3162-3p, hsa-miR-766-3p, hsa-miR-1296-5p, hsa-miR-506-3p, hsa-miR-4677-5p, hsa-miR-1226-5p, hsa-miR-548ab, hsa-miR-1185-5p, hsa-miR-616-5p, hsa-miR-5588-5p, hsa-miR-548at-5p, hsa-miR-6833-3p, hsa-miR-548c-5p,
hsa-miR-136-5p, hsa-miR-539-5p, hsa-miR-4766-3p, hsa-miR-339-5p, hsa-miR-4528, hsa-miR-6771-5p, hsa-miR-99b-5p, hsa-miR-3145-3p, hsa-miR-3184-5p, hsa-miR-3909, hsa-miR-301b-3p, hsa-miR-3179, hsa-miR-6814-5p, hsa-miR-5589-3p, hsa-miR-512-3p, hsa-miR-4722-3p, hsa-miR-7974, hsa-miR-665, hsa-miR-1273h-5p, hsa-miR-4280, hsa-miR-4314, hsa-miR-1237-3p, hsa-miR-6730-3p, hsa-miR-504-5p, hsa-miR-5704,
hsa-miR-147b-3p, hsa-miR-125a-3p, hsa-miR-2355-3p, hsa-miR-4775, hsa-miR-3613-3p, hsa-miR-6090, hsa-miR-5571-5p, hsa-miR-3139, hsa-miR-596, hsa-miR-548ac, hsa-miR-133b, hsa-miR-4301, hsa-miR-3924, hsa-miR-367-5p, hsa-miR-4733-3p, hsa-miR-4684-3p, hsa-miR-4659b-3p, hsa-miR-4463, hsa-miR-6829-5p, hsa-miR-4795-5p, hsa-miR-26a-2-3p, hsa-miR-8080, hsa-miR-501-3p, hsa-miR-4297, hsa-let-7g-5p,
hsa-miR-3972, hsa-miR-559, hsa-miR-615-3p, hsa-miR-3646, hsa-miR-4773, hsa-miR-3914, hsa-miR-4661-5p, hsa-miR-548h-5p, hsa-miR-29c-3p, hsa-miR-605-5p, hsa-miR-6843-3p, hsa-miR-6089, hsa-miR-137-3p, hsa-miR-4282, hsa-miR-4733-5p, hsa-miR-9-5p, hsa-miR-595, hsa-miR-5585-3p, hsa-miR-519a-3p, hsa-miR-3622b-5p, hsa-miR-4687-3p, hsa-miR-6743-5p, hsa-miR-125a-5p, hsa-miR-5007-5p, hsa-miR-4482-3p,
hsa-miR-4284, hsa-miR-497-3p, hsa-miR-372-5p, hsa-miR-3065-5p, hsa-miR-4739, hsa-miR-4724-3p, hsa-miR-4469, hsa-miR-20a-5p, hsa-miR-378a-5p, hsa-miR-335-3p, hsa-miR-4462, hsa-miR-4713-5p, hsa-miR-6873-3p, hsa-miR-548w, hsa-miR-548az-3p, hsa-miR-199a-3p, hsa-miR-516b-5p, hsa-miR-4676-5p, hsa-miR-3176, hsa-miR-4799-5p, hsa-miR-6802-3p, hsa-miR-548aj-5p, hsa-miR-4329, hsa-miR-214-5p, hsa-miR-5584-5p,
hsa-miR-1288-5p, hsa-miR-1343-5p, hsa-miR-2861, hsa-miR-28-5p, hsa-miR-603, hsa-miR-3678-3p, hsa-miR-5193, hsa-miR-558, hsa-miR-21-5p, hsa-miR-4740-5p, hsa-miR-20b-3p, hsa-miR-514a-3p, hsa-miR-96-3p, hsa-miR-548c-3p, hsa-miR-548ap-5p, hsa-miR-2278, hsa-miR-378j, hsa-miR-1228-3p, hsa-miR-5007-3p, hsa-miR-4418, hsa-miR-6754-5p, hsa-miR-3665, hsa-miR-1199-5p, hsa-miR-219a-5p, hsa-miR-4639-3p,
hsa-miR-6854-3p, hsa-miR-106b-3p, hsa-miR-328-5p, hsa-miR-124-3p, hsa-miR-515-3p, hsa-miR-6769a-5p, hsa-miR-3163, hsa-miR-412-3p, hsa-miR-4473, hsa-miR-3074-5p, hsa-miR-1915-5p, hsa-miR-1298-3p, hsa-miR-4750-3p, hsa-miR-3192-3p, hsa-miR-329-3p, hsa-miR-548ay-3p, hsa-miR-346, hsa-miR-4448, hsa-miR-6885-3p, hsa-miR-6893-5p, hsa-miR-3187-3p, hsa-miR-3908, hsa-miR-301a-3p, hsa-miR-4446-5p, hsa-miR-3186-5p,
hsa-miR-6731-5p, hsa-miR-19a-5p, hsa-miR-4674, hsa-miR-5191, hsa-miR-34a-5p, hsa-miR-4487, hsa-miR-4740-3p, hsa-miR-4533, hsa-miR-655-5p, hsa-miR-6813-3p, hsa-miR-4520-3p, hsa-miR-4505, hsa-miR-640, hsa-miR-670-3p, hsa-miR-3187-5p, hsa-miR-618, hsa-miR-4781-3p, hsa-miR-3941, hsa-miR-520f-3p, hsa-miR-17-3p, hsa-miR-592, hsa-miR-30e-5p, hsa-miR-5192, hsa-miR-4518, hsa-miR-1302,
hsa-miR-6847-5p, hsa-miR-6130, hsa-miR-8059, hsa-miR-338-5p, hsa-miR-3125, hsa-miR-502-3p, hsa-let-7a-2-3p, hsa-miR-6748-5p, hsa-miR-6838-3p, hsa-miR-3916, hsa-miR-362-3p, hsa-miR-651-5p, hsa-miR-1249-5p, hsa-miR-6741-5p, hsa-miR-4690-5p, hsa-miR-549a-3p, hsa-miR-591, hsa-miR-324-5p, hsa-miR-3143, hsa-miR-3190-5p, hsa-miR-6755-5p, hsa-miR-3191-3p, hsa-miR-645, hsa-miR-4659a-3p, hsa-miR-1303,
hsa-miR-1257, hsa-miR-4534, hsa-miR-7110-3p, hsa-miR-8052, hsa-miR-4447, hsa-miR-8079, hsa-miR-1305, hsa-miR-4735-5p, hsa-miR-4666b, hsa-miR-642a-5p, hsa-miR-215-5p, hsa-miR-6133, hsa-miR-889-3p, hsa-miR-6797-5p, hsa-miR-378g, hsa-miR-760, hsa-miR-26b-5p, hsa-miR-4789-3p, hsa-miR-4257, hsa-miR-1234-3p, hsa-miR-4694-3p, hsa-miR-496, hsa-miR-6727-3p, hsa-miR-4647, hsa-miR-7160-3p,
hsa-miR-32-5p, hsa-miR-4423-5p, hsa-miR-4477b, hsa-miR-1200, hsa-miR-4771, hsa-miR-3150b-3p, hsa-miR-3926, hsa-miR-2277-5p, hsa-miR-4691-5p, hsa-miR-1184, hsa-miR-122-5p, hsa-miR-9500, hsa-miR-153-3p, hsa-miR-505-5p, hsa-miR-141-5p, hsa-miR-6855-3p, hsa-miR-146b-3p, hsa-miR-6846-5p, hsa-miR-671-5p, hsa-miR-2467-3p, hsa-miR-4320, hsa-miR-6780b-5p, hsa-miR-105-5p, hsa-miR-127-3p, hsa-miR-2113,
hsa-miR-8089, hsa-miR-3194-3p, hsa-miR-92a-3p, hsa-miR-3934-5p, hsa-miR-663a, hsa-miR-4475, hsa-miR-4656, hsa-miR-1224-3p, hsa-miR-483-3p, hsa-miR-7156-5p, hsa-miR-153-5p, hsa-miR-500b-3p, hsa-miR-3689d, hsa-miR-6165, hsa-miR-382-3p, hsa-miR-6813-5p, hsa-miR-888-5p, hsa-miR-548j-5p, hsa-miR-3145-5p, hsa-miR-548au-5p, hsa-miR-6849-5p, hsa-miR-548aa, hsa-miR-371a-5p, hsa-miR-15b-5p, hsa-miR-4705,
hsa-miR-27b-3p, hsa-miR-6722-5p, hsa-miR-5195-3p, hsa-miR-411-5p, hsa-miR-202-5p, hsa-miR-20b-5p, hsa-miR-3692-3p, hsa-miR-3663-3p, hsa-miR-6884-3p, hsa-miR-4722-5p, hsa-miR-4298, hsa-miR-4728-3p, hsa-miR-548aj-3p, hsa-miR-372-3p, hsa-miR-504-3p, hsa-miR-5787, hsa-miR-4726-3p, hsa-miR-302e, hsa-miR-6768-5p, hsa-miR-1178-3p, hsa-miR-23a-5p, hsa-miR-6791-3p, hsa-miR-6743-3p, hsa-miR-3609, hsa-miR-146a-3p,
hsa-miR-299-5p, hsa-miR-380-3p, hsa-miR-140-3p, hsa-miR-186-3p, hsa-miR-8065, hsa-miR-568, hsa-miR-4261, hsa-miR-6847-3p, hsa-miR-6752-3p, hsa-miR-1295b-3p, hsa-miR-4295, hsa-miR-642b-3p, hsa-miR-548ad-5p, hsa-miR-4646-5p, hsa-miR-520b-3p, hsa-miR-1185-2-3p, hsa-miR-24-3p, hsa-miR-5589-5p, hsa-miR-3132, hsa-miR-1236-3p, hsa-miR-6790-5p, hsa-miR-200c-3p, hsa-miR-6874-5p, hsa-miR-7113-3p, hsa-miR-4689,
hsa-miR-548i, hsa-miR-4310, hsa-miR-6845-3p, hsa-miR-5011-5p, hsa-miR-3918, hsa-miR-3686, hsa-miR-548f-3p, hsa-miR-6124, hsa-miR-3688-5p, hsa-miR-4665-5p, hsa-miR-548o-5p, hsa-miR-4761-5p, hsa-miR-655-3p, hsa-miR-183-5p, hsa-miR-6777-3p, hsa-miR-4507, hsa-miR-599, hsa-miR-548j-3p, hsa-miR-29b-2-5p, hsa-miR-1197, hsa-miR-3913-5p, hsa-miR-1180-5p, hsa-miR-328-3p, hsa-miR-6764-5p, hsa-miR-4723-5p,
hsa-miR-140-5p, hsa-miR-30c-2-3p, hsa-miR-524-5p, hsa-miR-7109-3p, hsa-miR-6742-5p, hsa-miR-526b-3p, hsa-miR-5006-5p, hsa-miR-4757-5p, hsa-miR-374b-3p, hsa-miR-4691-3p, hsa-miR-885-5p, hsa-miR-3129-5p, hsa-miR-6766-5p, hsa-miR-7114-3p, hsa-miR-6770-5p, hsa-miR-6806-5p, hsa-miR-6857-5p, hsa-miR-3146, hsa-miR-4478, hsa-miR-4294, hsa-miR-4688, hsa-miR-6834-5p, hsa-miR-520f-5p, hsa-miR-8084, hsa-miR-4423-3p,
hsa-miR-7152-5p, hsa-miR-2115-5p, hsa-miR-4692, hsa-miR-8485, hsa-miR-6733-5p, hsa-miR-3915, hsa-miR-3938, hsa-miR-4777-3p, hsa-miR-548k, hsa-miR-7151-3p, hsa-miR-18a-5p, hsa-miR-3910, hsa-miR-556-3p, hsa-miR-5583-5p, hsa-miR-5004-5p, hsa-miR-3169, hsa-miR-3180, hsa-miR-548ar-5p, hsa-miR-450a-2-3p, hsa-miR-3689b-3p, hsa-miR-330-3p, hsa-miR-1265, hsa-miR-4452, hsa-miR-6747-5p, hsa-miR-4652-5p,
hsa-miR-4731-3p, hsa-miR-550a-3p, hsa-miR-6773-3p, hsa-miR-211-5p, hsa-miR-6895-5p, hsa-miR-6836-5p, hsa-miR-889-5p, hsa-miR-6882-3p, hsa-miR-6826-3p, hsa-miR-302f, hsa-miR-651-3p, hsa-miR-6781-5p, hsa-miR-548as-3p, hsa-miR-136-3p, hsa-miR-5088-5p, hsa-miR-708-5p, hsa-miR-6744-5p, hsa-miR-4421, hsa-miR-6728-3p, hsa-miR-3196, hsa-miR-6862-3p, hsa-miR-6791-5p, hsa-miR-7856-5p, hsa-miR-7854-3p, hsa-miR-6807-5p,
hsa-miR-6127, hsa-miR-483-5p, hsa-miR-7111-5p, hsa-miR-6798-5p, hsa-miR-588, hsa-miR-4255, hsa-miR-320a-3p, hsa-miR-5197-3p, hsa-miR-149-5p, hsa-miR-6081, hsa-miR-556-5p, hsa-miR-23b-3p, hsa-miR-6507-3p, hsa-miR-589-3p, hsa-miR-6739-3p, hsa-miR-369-3p, hsa-miR-147a, hsa-miR-6879-3p, hsa-miR-609, hsa-miR-3154, hsa-miR-1468-3p, hsa-miR-371b-3p, hsa-miR-383-5p, hsa-miR-4693-3p, hsa-miR-4735-3p,
hsa-miR-4476, hsa-miR-7158-5p, hsa-miR-7162-5p, hsa-miR-6771-3p, hsa-miR-4717-3p, hsa-miR-6780a-5p, hsa-miR-3667-3p, hsa-miR-519d-3p, hsa-miR-4786-3p, hsa-miR-4492, hsa-miR-185-3p, hsa-miR-3120-5p, hsa-miR-4725-3p, hsa-miR-192-5p, hsa-miR-4454, hsa-miR-6811-3p, hsa-miR-6885-5p, hsa-miR-466, hsa-miR-6788-5p, hsa-miR-576-3p, hsa-miR-186-5p, hsa-miR-875-5p, hsa-miR-4498, hsa-miR-557, hsa-miR-4640-5p,
hsa-miR-1292-5p, hsa-miR-3199, hsa-miR-3192-5p, hsa-miR-522-3p, hsa-miR-139-5p, hsa-miR-1972, hsa-miR-5190, hsa-miR-4763-3p, hsa-miR-3912-5p, hsa-miR-2276-3p, hsa-miR-4536-5p, hsa-miR-7159-3p, hsa-miR-3660, hsa-miR-499a-5p, hsa-miR-3685, hsa-miR-6088, hsa-miR-4326, hsa-miR-6746-5p, hsa-miR-1285-3p, hsa-miR-3135b, hsa-miR-6716-5p, hsa-miR-4468, hsa-miR-4537, hsa-miR-6831-3p, hsa-miR-6759-3p,
hsa-miR-4276, hsa-miR-3934-3p, hsa-miR-6831-5p, hsa-miR-6790-3p, hsa-miR-92a-2-5p, hsa-miR-4741, hsa-miR-3164, hsa-miR-4667-5p, hsa-miR-583, hsa-miR-8070, hsa-miR-3688-3p, hsa-miR-6514-3p, hsa-miR-3668, hsa-miR-376c-5p, hsa-miR-519e-5p, hsa-miR-6512-3p, hsa-miR-29b-1-5p, hsa-miR-301a-5p, hsa-miR-520e-3p, hsa-miR-6783-5p, hsa-miR-3161, hsa-miR-548t-3p, hsa-miR-302b-3p, hsa-miR-548g-5p, hsa-miR-1208,
hsa-miR-4529-5p, hsa-miR-6816-5p, hsa-miR-6872-3p, hsa-miR-373-3p, hsa-miR-6825-3p, hsa-miR-106a-3p, hsa-miR-6753-5p, hsa-miR-15a-3p, hsa-miR-1237-5p, hsa-miR-608, hsa-miR-6792-5p, hsa-miR-7110-5p, hsa-miR-570-3p, hsa-miR-526b-5p, hsa-miR-7157-5p, hsa-miR-505-3p, hsa-miR-4700-5p, hsa-miR-4701-5p, hsa-miR-100-3p, hsa-miR-6805-5p, hsa-miR-142-3p, hsa-miR-6861-3p, hsa-miR-873-5p, hsa-miR-197-5p, hsa-miR-6808-5p,
hsa-miR-451b, hsa-miR-543, hsa-miR-1306-5p, hsa-miR-19b-3p, hsa-miR-431-5p, hsa-miR-498-5p, hsa-miR-6071, hsa-miR-6792-3p, hsa-miR-1253, hsa-miR-4309, hsa-miR-3677-5p, hsa-miR-3183, hsa-miR-23a-3p, hsa-miR-654-3p, hsa-miR-4633-5p, hsa-miR-5089-5p, hsa-miR-6509-3p, hsa-miR-6894-5p, hsa-miR-3658, hsa-miR-935, hsa-miR-3174, hsa-miR-5680, hsa-miR-1229-3p, hsa-miR-6812-5p, hsa-miR-942-5p,
hsa-miR-7150, hsa-miR-224-3p, hsa-miR-513a-5p, hsa-miR-4254, hsa-miR-133a-5p, hsa-miR-188-3p, hsa-miR-4272, hsa-miR-495-5p, hsa-miR-216b-3p, hsa-miR-1185-1-3p, hsa-miR-4450, hsa-miR-490-3p
